cell part morphogenesis (GO:0032990)
Caenorhabditis elegans, WormEnrichr library GO Biological Process GeneRIF Predicted zscore

Set type: genes predicted for the term from their co-expression with genes already linked to it

Genes (200):
afd-1, ajm-1, alg-2, arrd-4, atf-2, atf-6, B0228.6, B0250.12, baz-2, bed-2, bet-2, C05D9.7, C05E11.3, C06B8.7, C08F1.11, C16H3.3, C52B9.8, cam-1, cbp-1, cdc-25.2, cdh-3, cdh-4, cdh-9, ced-11, ceh-20,
ceh-27, ceh-58, ceh-6, cey-1, cfz-2, chd-3, chd-7, chdp-1, chts-1, citk-1, clec-78, cls-3, cnt-2, coh-1, col-121, cpg-24, crb-1, csk-1, cst-1, daf-1, daf-19, ddr-2, dex-1, dgn-1, din-1,
dip-2, dlg-1, dpy-17, dpy-21, dpy-22, dpy-27, dyf-7, ebax-1, EEED8.15, efn-4, egl-27, egl-46, elks-1, epc-1, epg-7, eya-1, F08G2.7, F14B4.1, F20C5.6, F31A3.5, F33E2.5, F46H5.4, F47G4.4, F52G3.1, F53B3.5,
F59C12.3, faxc-1, fbxc-40, fbxc-51, flcn-1, fmi-1, gei-4, gei-8, gldi-4, gogo-1, grdn-1, hbl-1, hmg-1.2, hmg-11, hmp-1, hmr-1, hpk-1, hst-3.2, ifa-3, igcm-3, ina-1, inx-3, jac-1, jmjd-3.1, K01A2.3,
K02E7.5, K09F5.6, kal-1, lam-3, ldb-1, let-19, let-418, let-526, lgl-1, lin-17, lin-66, lrch-1, lron-11, M03D4.4, mab-20, madd-2, magi-1, mbk-2, mec-8, mel-11, mig-10, mig-13, mig-15, mig-38, miz-1,
myrf-2, nab-1, ncam-1, ncx-3, nlr-1, nsy-1, osg-1, pat-9, pbrm-1, pha-4, pkn-1, plx-2, pop-1, pqn-41, pqn-80, ptp-3, ptr-25, ptrn-1, pxd-1, R03H10.2, R09E10.5, rabr-1, rga-2, rig-1, sax-3,
sdn-1, set-16, set-19, set-20, skr-21, sma-1, sor-1, spat-3, spc-1, src-1, sto-1, sup-26, sup-37, swsn-4, swsn-7, syd-2, syd-9, syg-1, syg-2, T09B4.5, T24B8.3, T26C12.3, tam-1, tbx-2, ten-1,
toca-1, tol-1, tres-1, tsp-17, tsp-21, ttyh-1, unc-44, unc-5, unc-70, unc-84, vab-1, vab-3, vav-1, W03G11.4, W04A8.4, Y39G10AR.11, Y49A10A.2, Y64G10A.7, zag-1, zfp-1, zig-10, ZK287.1, ZK484.3, ZK512.1, ztf-6
